Organism: Homo sapiens
Source: ChEA3 tissue library, ovary
Content: genes co-expressed with the factor in samples of this tissue

Co-expressed genes (300):
RP11-99E15.3 SOX14 PGAM5P1 NKX2-2 RFPL2 RP11-735A19.2 ALG1L3P ZNF317P1 CTD-2533K21.3 MTND3P4 LMNTD2 DMRTC2 PCMTD1P1 NONOP2 PRAMEF12 RP11-206P5.2 NXT1P1 TMC6 SLC9A3P1 PCMTD1P2 ACHE MOS LRFN5 SPHAR FOXN3P1
RP11-278L15.6 RP11-560G2.2 BTF3P10 AC096582.9 SAA3P DCP1B RP11-342M1.7 SAPCD2P3 RAMP3 VAX1 SKA1 OXCT2P1 POM121L1P SLITRK2 JUND BSCL2 FBRSL1 TGM7 CYCSP45 LIN28AP1 NPBWR1 RP11-546B8.6 AC098831.4 CICP19 ZNRF2P2
RTP2 CPAMD8 UNC5A CATSPER4 ZMYND15 NR2E1 SF3B3 AC083875.2 PEX14 BMF PAICSP5 PEX16 AKAP6 FCAR SRSF7 H4C12 ZNF675 PPP1R13L APOA4 MGAT4C OR2C1 SPSB2 RP11-332L8.1 RP5-875H3.2 EEF1A1P13
PIF1 MSANTD1 TOX3 CD72 RP11-65E22.2 BRAF RP11-753B7.2 THAP12P9 RP11-475E11.9 AC003005.4 C6orf89 ARHGEF4 RP1-37E16.12 MIGA1 ELMO2 VPS25 RP4-800G7.2 AC130360.7 RP11-401E5.2 TAC4 SH2B2 PCDHGC5 KB-1592A4.16 CLIP1 C10orf71
SCAF1 ZNF773 CUX2 SYT6 LLNLR-304A6.2 TSSC4 H3P4 KRR1 RP11-820K3.4 RP3-342P20.2 RPL36P2 ODR4 RP11-540D14.8 SH2B1 RPLP0P2 RP11-445J14.1 DNM1P47 RP11-136C24.3 OVOL2 NMRK1 XDH RP11-697E2.9 RP5-966M1.6 GLTPD2 CRP
IWS1 RBSN CEBPB KCNN2 AMD1P4 H2AC15 MGMT RPS15AP16 UGT1A7 TPI1P1 MEFV TOMM22 FOXO3B IGKV2OR22-4 DNAJC24 RANBP3 ZC3H12C KRTAP5-9 ADAM1A RP11-30B1.1 RP11-481A20.8 RANP8 DNAL1 RP4-591B8.2 PCDHA7
DTX1 PHYHIP FAM78A NKAIN3 RP5-934G17.6 SMC1A AC255093.1 CPN1 DAB1 CYP21A2 SSX2B CYP2T3P GRAPL RBMY2FP PLPP2 FOXN3 NEU4 KISS1R RP11-34P13.15 MTCO3P11 GAPDHP76 TUT4 ZNF511-PRAP1 RP11-307N16.6 TXLNGY
RWDD2A PPP1R14D ADM5 MPP2 NNAT ATAD3B SLC13A5 PQBP1 SPSB3 ZNF366 ENG SCX AC241585.1 AC009237.8 VWFP1 ACTR1B RP13-1032I1.10 PTPRA RP11-428L21.2 PRODH2 TMEM18 RP11-763B22.3 GNPTAB MPP3 NRF1
SLC38A12 FAM185A PNCK RP11-270M14.1 CTD-2235C13.1 RP11-162P23.2 KASH5 PCDHA2 RASL10B STMN3 OTUB1 SLC43A1 AC129778.2 PCDHB14 EYA4 PMFBP1 TMEM132E MYL5 MAPK8IP2 GRK1 TUBGCP3 OAF AGAP3 ENPP6 OPLAH
IQSEC1 HK2P1 NHERF2 AMIGO3 AC006994.1 TGM1 RP11-655B23.1 SLC17A9 PCDHB19P TBL2 TRAPPC5 CPA5 TPBGL NADK SSTR3 C1QL4 SPNS1 BNIP3P1 RCSD1 SSX7 TFEB RP11-252I14.2 CARHSP1 KIF3C PILRA
FANCC RP11-347C12.3 CROCCP4 ACTG1P3 DEFA1 KCNC1 HSD17B2 GPR45 ALX4 PTENP1 FOXD4 CDIP1 DUX4L31 PCDH8 STAG3L2 CACNG8 ZBTB12 CD52 MXRA5Y TPPP VASN HSF1 TUBB4AP1 RPL12P24 ENHO
RP1-283E3.4 PDZD4 ROGDI CDK15 RP11-192H23.4 ARX PCDHA6 GALNT18 RP11-335E8.1 NMNAT2 MYOM1 RP11-49I11.3 RTCA SAA2 LRRC4B RP4-583P15.15 CARMIL3 SPATA2P1 FOXP4 C19orf67 CDH8 CLUHP3 STRA6 NVL CHDH

Transcription factor: HOXD12 (homeobox D12)
